Set: PMC3796543-pone.0077060.s001.xls-UP GENES-Unnamed 50
Species: Homo sapiens
Database: Enrichr library Rummagene signatures
Study: PMC3796543
Set type: gene sets mined from supplementary tables of open-access papers
Resource: https://rummagene.com/

Labelled up (88):
- MATCAP2 (microtubule associated tyrosine carboxypeptidase 2)
- TMEM183BP (transmembrane protein 183B, pseudogene)
- PEX3 (peroxisomal biogenesis factor 3)
- EYA3 (EYA transcriptional coactivator and phosphatase 3)
- RILPL2 (Rab interacting lysosomal protein like 2)
- CALHM6 (calcium homeostasis modulator family member 6)
- RNFT1 (ring finger protein, transmembrane 1)
- RBM17 (RNA binding motif protein 17)
- PDK3 (pyruvate dehydrogenase kinase 3)
- ACADSB (acyl-CoA dehydrogenase short/branched chain)
- DTNBP1 (dystrobrevin binding protein 1)
- MRS2 (magnesium transporter MRS2)
- TRIM13 (tripartite motif containing 13)
- PDCD2 (programmed cell death 2)
- ANKRD28 (ankyrin repeat domain 28)
- DRAM1 (DNA damage regulated autophagy modulator 1)
- DNAJC12 (DnaJ heat shock protein family (Hsp40) member C12)
- HSBP1 (heat shock factor binding protein 1)
- NARF (nuclear prelamin A recognition factor)
- CNFN (cornifelin)
- SDR16C5 (short chain dehydrogenase/reductase family 16C member 5)
- ZNF569 (zinc finger protein 569)
- TRMT11 (tRNA methyltransferase 11)
- FAM162A (family with sequence similarity 162 member A)
- BBS9 (Bardet-Biedl syndrome 9)
- RPL37 (ribosomal protein L37)
- CALML5 (calmodulin like 5)
- TTI2 (TELO2 interacting protein 2)
- MYB (MYB proto-oncogene, transcription factor)
- LYRM4 (LYR motif containing 4)
- APOO (apolipoprotein O)
- SMIM11 (small integral membrane protein 11)
- AK9 (adenylate kinase 9)
- PPM1A (protein phosphatase, Mg2+/Mn2+ dependent 1A)
- TFPI (tissue factor pathway inhibitor)
- ATG10 (autophagy related 10)
- ECHDC1 (ethylmalonyl-CoA decarboxylase 1)
- NAB2 (NGFI-A binding protein 2)
- SKP2 (S-phase kinase associated protein 2)
- RPL7 (ribosomal protein L7)
- LSM11 (LSM11, U7 small nuclear RNA associated)
- CAB39L (calcium binding protein 39 like)
- COQ3 (coenzyme Q3, methyltransferase)
- RRAGB (Ras related GTP binding B)
- TIMP1 (TIMP metallopeptidase inhibitor 1)
- BTF3L4 (basic transcription factor 3 like 4)
- KBTBD2 (kelch repeat and BTB domain containing 2)
- HSD17B6 (hydroxysteroid 17-beta dehydrogenase 6)
- SF3B5 (splicing factor 3b subunit 5)
- IKZF5 (IKAROS family zinc finger 5)
- PHTF2 (putative homeodomain transcription factor 2)
- PIGC (phosphatidylinositol glycan anchor biosynthesis class C)
- CRYZL1 (crystallin zeta like 1)
- SETDB1 (SET domain bifurcated histone lysine methyltransferase 1)
- TMEM183A (transmembrane protein 183A)
- FARS2 (phenylalanyl-tRNA synthetase 2, mitochondrial)
- FANCI (FA complementation group I)
- RPS15A (ribosomal protein S15a)
- ACYP1 (acylphosphatase 1)
- MTRR (5-methyltetrahydrofolate-homocysteine methyltransferase reductase)
- CDADC1 (cytidine and dCMP deaminase domain containing 1)
- BPGM (bisphosphoglycerate mutase)
- SUMO3 (small ubiquitin like modifier 3)
- TTC33 (tetratricopeptide repeat domain 33)
- CCNG2 (cyclin G2)
- UBE2D3 (ubiquitin conjugating enzyme E2 D3)
- RIPOR3 (RIPOR family member 3)
- DCTD (dCMP deaminase)
- PDK1 (pyruvate dehydrogenase kinase 1)
- ALDOC (aldolase, fructose-bisphosphate C)
- ARMC8 (armadillo repeat containing 8)
- PTK2 (protein tyrosine kinase 2)
- SOAT1 (sterol O-acyltransferase 1)
- HINT3 (histidine triad nucleotide binding protein 3)
- PDSS2 (decaprenyl diphosphate synthase subunit 2)
- HSPA13 (heat shock protein family A (Hsp70) member 13)
- FASTKD3 (FASTK mitochondrial RNA regulator 3)
- CENPW (centromere protein W)
- TMEM116 (transmembrane protein 116)
- ALKBH7 (alkB homolog 7, RNA demethylase)
- SUN1 (Sad1 and UNC84 domain containing 1)
- SPEF2 (sperm flagellar and cilia associated 2)
- HACE1 (HECT domain and ankyrin repeat containing E3 ubiquitin protein ligase 1)
- VAMP4 (vesicle associated membrane protein 4)
- COL9A3 (collagen type IX alpha 3 chain)
- NDFIP2 (Nedd4 family interacting protein 2)
- SYNCRIP (synaptotagmin binding cytoplasmic RNA interacting protein)
- RBBP6 (RB binding protein 6, ubiquitin ligase)
